Organism: Bos taurus
Source: Gene Ontology annotations
Aspect: molecular function
Evidence codes: IBA biological aspect of ancestor; IDA direct assay; IEA electronic annotation; ISS sequence or structural similarity

Genes annotated directly (9):
- A0A3Q1LI24: enables, IBA
- BUB1B: enables, IBA; IEA
- CCL3 (chemokine (C-C motif) ligand 3): enables, ISS
- COQ8A (coenzyme Q8A): enables, ISS
- GRK2: enables, IDA PMID:11566136; IDA PMID:8798423; IEA
- LRRK1: enables, IBA
- PEAK3 (PEAK family member 3): enables, IBA
- ROCK2: enables, IDA PMID:17015463; IEA
- TRPM7 (transient receptor potential cation channel subfamily M member 7): enables, IBA; IEA

Genes annotated directly: enables, IEA (425):
A0A3Q1MI36, A0AAF6ZA83, A0ABI0P0X3, A0ABI0P3N8, AAK1, ABL1, ABL2, ACVR1, ACVR1B, ACVR1C, ACVR2A, ACVR2B, ACVRL1, AKT2, AKT3, ALK, ARAF, ATR, AURKB, AURKC, AXL, BCKDK, BLK, BMP2K, BMPR1A,
BMPR1B, BMX, BRAF, BRSK1, BRSK2, BTK, BUB1, CAMK1, CAMK1D, CAMK1G, CAMK2A, CAMK2B, CAMK2D, CAMK2G, CAMK4, CAMKK1, CAMKK2, CCL5, CCL8, CDC42BPA, CDC42BPB, CDC42BPG, CDC7, CDK1, CDK10,
CDK11, CDK12, CDK13, CDK14, CDK15, CDK16, CDK17, CDK18, CDK19, CDK2, CDK20, CDK3, CDK4, CDK5, CDK6, CDK7, CDK8, CDK9, CDKL1, CDKL2, CDKL3, CDKL4, CHEK1, CHEK2, CILK1,
CIT, CLK1, CLK2, CLK3, CLK4, CSF1R, CSK, CSNK1B, CSNK1E, CSNK1G1, CSNK1G2, CSNK1G3, CSNK2A1, CSNK2A2, DAPK1, DAPK2, DAPK3, DCLK1, DCLK2, DCLK3, DDR1, DDR2, DMPK, DSTYK, DYRK1A,
DYRK1B, DYRK2, DYRK3, DYRK4, EGFR, EIF2AK1, EIF2AK2, EIF2AK3, EIF2AK4, EPHA1, EPHA10, EPHA2, EPHA3, EPHA4, EPHA5, EPHA6, EPHA7, EPHA8, EPHB1, EPHB2, EPHB3, EPHB4, EPHB6, ERBB2, ERBB3,
ERBB4, ERN1, ERN2, FER, FES, FGFR1, FGFR2, FGFR3, FGFR4, FGR, FLT1, FLT3, FLT4, FRK, FYN, G3MX00, GAK, GRK1, GRK3, GRK4, GRK6, GRK7, GSK3A, GSK3B, GUCY2C,
GUCY2D, GUCY2F, HASPIN, HCK, HIPK1, HIPK2, HIPK3, HIPK4, HUNK, IGF1R, IKBKE, ILK, INSR, INSRR, IRAK1, IRAK3, IRAK4, ITK, JAK1, JAK2, JAK3, KALRN, KDR, KIT, LATS1,
LATS2, LCK, LIMK1, LIMK2, LMTK1, LMTK2, LOC100138998, LOC101905399, LOC505773, LOC613515, LRRK2, LYN, MAK, MAP2K1, MAP2K2, MAP2K3, MAP2K4, MAP2K5, MAP2K6, MAP3K1, MAP3K10, MAP3K11, MAP3K12, MAP3K14, MAP3K15,
MAP3K2, MAP3K20, MAP3K21, MAP3K4, MAP3K5, MAP3K6, MAP3K7, MAP3K8, MAP3K9, MAP4K4, MAPK1, MAPK10, MAPK15, MAPK3, MAPK4, MAPK6, MAPK7, MAPK8, MAPK9, MAPKAPK2, MAPKAPK3, MAPKAPK5, MARK1, MARK2, MARK3,
MARK4, MAST1, MAST2, MAST3, MAST4, MASTL, MATK, MELK, MERTK, MET, MINK1, MKNK1, MKNK2, MLKL, MMD, MMD2, MOK, MOS, MST1R, MTERF4, MTOR, MUSK, MYLK, MYLK2, MYLK3,
MYLK4, MYO3A, MYO3B, NEK10, NEK11, NEK2, NEK3, NEK4, NEK5, NEK6, NEK7, NEK8, NEK9, NIM1K, NLK, NPR1, NPR2, NTRK1, NTRK2, NTRK3, NUAK1, NUAK2, PAK1, PAK2, PAK3,
PAK4, PBK, PDGFRA, PDGFRB, PDK1, PDK2, PDK3, PDK4, PDPK1, PHKG1, PHKG2, PIK3R4, PIM1, PIM2, PIM3, PINK1, PKDCC, PKN1, PKN2, PKN3, PLK1, PLK2, PLK3, PLK4, PLK5,
PNCK, POMK, PRAG1, PRKAA1, PRKAA2, PRKACB, PRKCA, PRKCB, PRKCD, PRKCE, PRKCG, PRKCH, PRKCI, PRKCQ, PRKCZ, PRKD1, PRKD2, PRKD3, PRKG1, PRKG2, PRP4K, PSKH1, PTK2, PTK2B, PTK6,
PTK7, RASSF2, RET, RIPK1, RIPK2, RIPK3, RIPK4, ROCK1, ROR1, ROR2, ROS1, RPS6KA1, RPS6KA2, RPS6KA3, RPS6KA4, RPS6KA5, RPS6KA6, RPS6KB2, RYK, SBK1, SBK2, SBK3, SCYL3, SGK1, SGK2,
SGK3, SIK1, SIK2, SIK3, SLK, SNRK, SRC, SRMS, SRPK1, SRPK2, SRPK3, STK10, STK11, STK16, STK17A, STK17B, STK25, STK26, STK31, STK32A, STK32B, STK32C, STK33, STK36, STK38,
STK38L, STK40, STYK1, SYK, TAOK1, TAOK2, TAOK3, TEC, TEK, TESK1, TESK2, TEX14, TGFBR1, TGFBR2, TIE1, TLK1, TLK2, TNIK, TNK1, TNK2, TNNI3K, TP53RK, TRIM24, TRIM28, TRIO,
TRPM6, TSSK1, TSSK2, TSSK4, TSSK5, TSSK6, TTK, TXK, TYK2, TYRO3, UHMK1, ULK1, ULK2, ULK3, VRK1, VRK2, VRK3, WEE1, WEE2, WNK1, WNK2, WNK3, WNK4, YES1, ZAP70

Genes annotated directly: enables, IEA; IBA (17):
- CDKL5
- GRK5
- KSR1
- KSR2
- LMTK3
- MAP2K7
- MAP3K13
- MAP3K19
- NEK1
- PDIK1L
- PEAK1
- PKMYT1
- RAF1
- RIOK2
- RSKR
- SPEG
- STK35

Genes annotated directly: enables, IEA; ISS (8):
AKT1, AURKA, CHUK, CSNK1A1, CSNK1D, IKBKB, PRKACA, RPS6KB1

Shown not to apply (3):
- TRIB2 (tribbles pseudokinase 2): enables, ISS
- COQ8A : enables, ISS
- SNX15 (sorting nexin 15): enables, IBA

Further genes annotated to more specific terms (72):
ALPK2 TBK1 STK24 PDGFRL HTATIP2 EFEMP1 SOSTDC1 ATM EEF2K FAM20C NRP1 PAK5 RPS6KC1 STKLD1 ALPK1 ALPK3 PIK3CA CASK TTBK2 NME6 TGFBR3 AMHR2 FASTK MAPK13 OXSR1
DCAF1 MAPK12 DIPK1C CCND3 FGFRL1 RPS6KL1 BAZ1B RIOK1 BMPR2 MAPKAP1 MAPK14 MAP4K1 PIK3CG PIKFYVE DGKQ A0AAA9TJD5 FJX1 MLST8 STK4 NME7 HMCN1 NRP2 TSSK3 LY6G6E TAF1
CSNK2B STK3 PRKDC PCK2 MAPK11 NME2 PIK3CB PGK1 NME3 MAP3K3 BCR RPTOR MAP4K3 TOP1 NME1 MAP4K5 TTBK1 RIOK3 PAK6 SMG1 MAP4K2 PCK1

GO term: protein kinase activity
Catalysis of the phosphorylation of an amino acid residue in a protein, usually according to the reaction: a protein + ATP = a phosphoprotein + ADP.
Identifier: GO:0004672
Parent terms: is a kinase activity; is a phosphotransferase activity, alcohol group as acceptor; is a catalytic activity, acting on a protein
Child terms with annotated genes: protein histidine kinase activity (4); protein serine/threonine kinase activity (408); protein serine/threonine/tyrosine kinase activity (25); protein tyrosine kinase activity (121); transmembrane receptor protein kinase activity (71); histone kinase activity (18); beta-adrenergic receptor kinase activity (3); cyclin-dependent protein kinase activity (30); protein serine kinase activity (using GTP as donor) (1); protein serine kinase activity (122)
